Disease: smallpox
Species: Xenopus laevis
Database: Alliance of Genome Resources disease annotations
Description: A viral infectious disease that results in infection located in skin, has material basis in Variola virus (Orthopoxvirus variola), which is transmitted by droplets from oral, nasal or pharyngeal mucosa, transmitted by contact with the body fluids, or transmitted by fomites. The infection results in formation of lesions, first on the face, hands and forearms and later on the trunk.
Identifier: DOID:8736
Synonyms: variola; variolas
Parent terms: is a milker's nodule; is a Viral Skin Diseases
Evidence codes: IEA electronic annotation

Associated genes (4):
- irf1.L (interferon regulatory factor 1 L homeolog): implicated via orthology, IEA based on IRF1 (Hsa)
- mthfr.S (methylenetetrahydrofolate reductase (NAD(P)H) S homeolog): implicated via orthology, IEA based on MTHFR (Hsa)
- irf1.S (interferon regulatory factor 1 S homeolog): implicated via orthology, IEA based on IRF1 (Hsa)
- mthfr.L (methylenetetrahydrofolate reductase (NAD(P)H) L homeolog): implicated via orthology, IEA based on MTHFR (Hsa)
